Organism: Xenopus laevis
Source: Alliance of Genome Resources disease annotations
Evidence codes: IEA electronic annotation

Associated genes (2):
- megf8.L (multiple EGF-like-domains 8 L homeolog): implicated via orthology, IEA based on MEGF8 (Hsa)
- megf8.S (multiple EGF-like-domains 8 S homeolog): implicated via orthology, IEA based on MEGF8 (Hsa)

Disease: Carpenter syndrome 2
A Carpenter syndrome characterized by multisuture craniosynostosis and polysyndactyly of the hands and feet, in association with abnormal left-right patterning and other features, most commonly obesity, umbilical hernia, cryptorchidism, and congenital heart disease that has material basis in homozygous or compound heterozygous mutation in the MEGF8 gene on chromosome 19q13.
Identifier: DOID:0061099
Synonyms: CRPT2; MEGF8-RELATED CARPENTER SYNDROME
Parent terms: is a autosomal recessive disease; is a Carpenter syndrome
